Organism: Homo sapiens
Source: GeneSigDB
Tissue: Lymphoma
Study organism: Human
Platform: Custom cDNA Array
Source paper: PMID 18713946, TableS31

Genes (631):
ABAT, ACSS1, ACYP1, ADCY7, ADGRD1, AFF1, AFF3, AFG2A, AFG2B, AGPAT4, AJUBA, AK1, AKAP13, AKAP8L, ALDH5A1, ALKBH7, AMPD3, ANAPC15, ANKRD13C, ANKRD13C-DT, ANXA7, APBB2, ARF6, ARFGEF3, ARHGAP24,
ARHGEF2, ARHGEF7, ARID5B, ARL4C, ARL6IP6, ARSB, ASB7, ASH1L, ATAD2, ATAD2B, ATF2, ATF7IP, ATF7IP2, ATG7, ATOSA, ATPAF1, ATRX, AUNIP, AUTS2, BACE2, BBX, BID, BIRC5, BLM, BMAL2,
BMP2K, BNIP1, BORCS7, BRAF, BRCA1, BRD7, BRMS1L, BTG2, C11orf71, C17orf58, C18orf54, C1GALT1C1, C1orf53, C3orf62, C5orf24, C5orf34, C9orf40, CACNA1A, CACUL1, CALML4, CAMSAP1, CARD6, CASD1, CASP1, CASP7,
CBS, CCAR1, CCDC15, CCDC28A, CCDC50, CCDC91, CCNB1, CCNE2, CCNG2, CCS, CCT8, CD37, CD52, CD59, CDC25A, CDC37L1, CDC50A, CDC6, CDCA3, CDCA5, CDCA7, CDK8, CDKN1A, CDKN3, CDR2,
CDT1, CEACAM1, CENPF, CENPK, CENPN, CENPQ, CENPU, CEP152, CEP41, CEP55, CFLAR, CHAC1, CHAF1A, CHAF1B, CHD2, CHD9, CHN2, CHORDC1, CIBAR1, CKLF, CLCN5, CLGN, CLMB, CNOT4, COMMD10,
COMMD8, CPAP, CPEB4, CPOX, CPT1B, CREBL2, CRIPT, CRTC3, CSNK1A1, CTH, CTNNAL1, CTSS, CUL3, CUL5, CYB5B, CYBA, CYCS, CYSLTR1, DDX17, DDX3X, DDX59, DEDD, DENND3, DEPDC1, DFFB,
DIAPH3, DMAC1, DNAAF5, DNAJB4, DNAJC9, DNASE1, DPYSL2, DTL, DUS4L, DUSP21, DUT, E2F2, E2F7, E2F8, EAF1, EBP, ECT2, EDEM3, EGR1, EID1, EID2B, EIF2S1, EIF4A2, EIF4E, ELP4,
EOLA1, EPSTI1, ERICH1, ESD, ETNK1, EVI2A, EVL, EXO1, EXOC4, EXOSC8, EXT1, EZH2, FAM81A, FANCA, FANCD2, FBXO31, FBXO43, FBXW2, FCER1G, FCHO2, FCRL5, FEN1, FER, FGD4, FIRRM,
FKBP15, FKBP1A, FNBP1, FNDC3B, FRAT2, FRYL, FZD6, GABARAPL1, GABPB2, GALNT7, GCC1, GCLM, GGA1, GID4, GKAP1, GLIPR1, GLMP, GLUL, GMDS, GMNN, GNAQ, GNS, GOPC, GPALPP1, GPATCH11,
GPR180, GRAP, GRIN2B, GSTK1, GTSE1, H2AC11, H2AC6, H2BC12, H2BC4, H2BC5, H2BC8, H3C10, H3C4, H4C8, HCAR3, HELLS, HEMK2, HERPUD2, HIVEP2, HLA-DQA1, HLA-DQB1, HLA-DRB1, HP1BP3, HSD17B6, HSF2BP,
HSPA14, HSPA8, IFI44, IFI44L, IFIT1, IFIT2, IFIT3, IFIT5, IGF2R, IKZF2, IL10RA, IL12RB1, IL6ST, ILRUN, IMPA2, ING3, INHBE, INKA2, INPP5F, INTS4, ISG15, ITGAV, ITGB3BP, ITPR2, JMJD1C,
KAT6B, KCNIP3, KCNK12, KIAA1191, KIF14, KIF21B, KIF2C, KIFAP3, KIFBP, KLHL2, KLHL24, KLRC3, KLRC4, KMT2C, KMT5B, KNL1, KPNA4, KPNB1, LAMC1, LATS1, LCOR, LGALS8, LNPEP, LONP2, LOXL2,
LPIN1, LPXN, LRCH3, LRP10, LRP11, LRP8, LRRC41, LRRCC1, LY86, LYPLAL1, MALAT1, MAML2, MAP2K5, MAPK13, MBNL2, MCAM, MCM10, MCM4, MCUR1, MEF2A, MEF2C, MEGF8, METTL4, MFAP3, MFHAS1,
MIA2, MKI67, MKLN1, MLLT10, MLLT3, MND1, MOAP1, MORC2, MOSMO, MOXD1, MPEG1, MPP2, MR1, MRAS, MS4A7, MSMO1, MTFR2, MTHFD2L, MTUS1, MVB12A, MXD4, MYBL1, MYCBP, MYL5, MYLIP,
MYO1F, NANOS1, NAPSB, NASP, NCAPG, NCAPG2, NCAPH, NCOA1, NDC1, NDUFA5, NDUFB1, NDUFS4, NECAP1, NFAT5, NFYB, NINJ2, NIPSNAP3B, NMRK1, NPAS1, NPL, NPTN, NREP, NRF1, NSD2, NSMAF,
NUF2, NUFIP1, NUMB, NUS1, OGA, OLFML1, OPN3, OR52D1, ORMDL1, OSBPL11, OXR1, OXTR, P2RY10, PALLD, PAQR8, PASK, PBK, PBLD, PBXIP1, PCMTD1, PCYOX1, PDCD4, PDE4DIP, PDLIM5, PEX1,
PGAP1, PGLS, PGM2, PHF11, PHF19, PIGM, PIK3CA, PILRA, PLAAT4, PLCXD2, PLD4, PLK3, PLK4, PLXNC1, PMAIP1, PMCH, POLE2, POLQ, POLR3G, PPA2, PRDX2, PRICKLE1, PRKACB, PRPF38A, PRPS2,
PRXL2A, PRXL2B, PSAP, PSAT1, PSMA3, PSMC3IP, PSPC1, PTBP2, PTGS1, PTPRE, PTPRS, R3HDM2, RAB33A, RAB5IF, RAD18, RALGPS2, RANBP9, RAPGEF2, RBL2, RBM25, REEP4, RFC2, RFC3, RFC4, RFK,
RGS8, RHOU, RICTOR, RIPK1, RIT1, RLF, RMI2, RNASE6, RNASEH2B, RNASET2, RND1, RNF125, RPIA, RPS6KA2, RSPRY1, S100A4, S100PBP, SAAL1, SACS, SAMD9, SAMD9L, SANBR, SCARB2, SCFD1, SCRN3,
SDF2L1, SEC22A, SEC61A2, SELENOW, SENP7, SERBP1, SERF1A, SESN1, SETD5, SETD9, SF3A1, SFXN1, SGO2, SGSH, SIDT1, SKP2, SLAIN2, SLAMF7, SLC16A7, SLC17A5, SLC1A4, SLC24A1, SLC25A53, SLC26A11, SLC2A11,
SLC31A1, SLC35F5, SLC38A1, SLC41A2, SLC66A3, SLC7A11, SLC7A5, SLCO2B1, SLFN5, SMAD5, SMCO4, SMIM8, SNRPN, SOX5, SP100, SP110, SPINK2, SQSTM1, SRGAP2, SSU72, SSX2IP, ST20-AS1, STAT1, STIL, STK17B,
STK39, STRIP2, STX16, STX3, STX6, SULT1A4, SUV39H2, TAF5, TAPBP, TAS2R14, TBC1D15, TCF12, TGDS, TGOLN2, THAP2, THBS3, TICRR, TIFA, TIMM17A, TIPE2, TKT, TLK2, TLR1, TLR4, TLR9,
TMED6, TMEM107, TMEM156, TMEM165, TMEM59, TMEM64, TMEM65, TMPO, TNFRSF17, TNFSF10, TNKS, TNRC6B, TOPBP1, TOR1AIP1, TP53I3, TRA2A, TRIM11, TRIM22, TRIM38, TRIM73, TRIO, TRPM4, TSC22D1, TSLIG3A, TSPAN3,
TSPAN31, TSPYL1, TTC17, TTC3, TTC7A, TTN, TXNIP, UBE2D3, UBE2H, UBE2W, UQCRC2, USP1, USP25, USP48, USP53, USP9Y, VAPA, VPS13B, VPS13C, VPS50, WASHC4, WASL, WDHD1, WDR33, WDR37,
WNT3, WTAP, WWC3, XRCC4, YPEL5, ZBTB1, ZBTB10, ZBTB20, ZBTB4, ZDHHC20, ZDHHC3, ZMAT1, ZMAT3, ZMYND11, ZNF236, ZNF254, ZNF346, ZNF407, ZNF420, ZNF513, ZNF519, ZNF532, ZNF567, ZNF573, ZNF638,
ZNF655, ZNF711, ZNF718, ZNF780A, ZNF782, ZNRF1

Signature: Lymphoma_Sander08_1021genes
Table S3. miR-26a response signature (list of significant gene expression changes following over-expression of miR-26a)
